# positive regulation of immune response to tumor cell

Organism: Canis lupus familiaris
Source: Gene Ontology annotations
Aspect: biological process
Evidence codes: IBA biological aspect of ancestor

Any process that activates or increases the frequency, rate, or extent of an immune response to tumor cell.

Genes annotated directly (1):
- HRG (histidine rich glycoprotein): involved in, IBA

Further genes annotated to more specific terms (10):
- CRTAM (cytotoxic and regulatory T cell molecule)
- FBXO38 (F-box protein 38)
- IL12A (interleukin 12A)
- IL12B (interleukin 12B)
- KLHL22 (kelch like family member 22)
- NECTIN2 (nectin cell adhesion molecule 2)
- PRKAA1 (protein kinase AMP-activated catalytic subunit alpha 1)
- PVR (PVR cell adhesion molecule)
- SLC22A13 (solute carrier family 22 member 13)
- YWHAG (tyrosine 3-monooxygenase/tryptophan 5-monooxygenase activation protein gamma)

Identifier: GO:0002839
Synonyms: positive regulation of immune response to tumour cell; up regulation of immune response to tumor cell; up-regulation of immune response to tumor cell; upregulation of immune response to tumor cell
Parent terms: is a positive regulation of response to tumor cell; is a regulation of immune response to tumor cell; is a positive regulation of immune response
Regulates: positively regulates immune response to tumor cell
Child terms with annotated genes: positive regulation of T cell mediated immune response to tumor cell (5); positive regulation of natural killer cell mediated immune response to tumor cell (5)
